# ventricular cardiac muscle cell action potential

Organism: Gallus gallus
Source: Gene Ontology annotations
Aspect: biological process
Evidence codes: IBA biological aspect of ancestor; IEA electronic annotation

An action potential that occurs in a ventricular cardiac muscle cell.

Genes annotated directly (2):
- KCNE3 (potassium voltage-gated channel subfamily E regulatory subunit 3): involved in, IBA
- KCNE4 (potassium voltage-gated channel subfamily E regulatory subunit 4): involved in, IBA

Genes annotated directly: involved in, IBA; IEA (4):
- SNTA1 (syntrophin alpha 1)
- KCNE5 (potassium voltage-gated channel subfamily E regulatory subunit 5)
- KCNE2 (potassium voltage-gated channel subfamily E regulatory subunit 2)
- KCNE1 (potassium voltage-gated channel subfamily E regulatory subunit 1)

Genes annotated directly: involved in, IEA (6):
- PKP2 (plakophilin 2)
- KCNQ1 (potassium voltage-gated channel subfamily Q member 1)
- ANK2 (ankyrin 2)
- RYR2 (ryanodine receptor 2)
- KCNH2 (potassium voltage-gated channel subfamily H member 2)
- GPD1L (glycerol-3-phosphate dehydrogenase 1 like)

Further genes annotated to more specific terms (3):
- A0A8V1A1B4
- DLG1 (discs large MAGUK scaffold protein 1)
- KCNJ8 (Potassium inwardly rectifying channel subfamily J member 8)

Identifier: GO:0086005
Parent terms: is a cardiac muscle cell action potential involved in contraction
Child terms with annotated genes: membrane repolarization during ventricular cardiac muscle cell action potential (10)
